# auxotrophy (5-formyltetrahydrofolic acid)

Organism: Saccharomyces cerevisiae S288C
Source: Saccharomyces Genome Database phenotype annotations

Genes whose perturbation gives this phenotype (2):
- FOL2 (GTP cyclohydrolase I): null, classical genetics, cells shifted from folinic acid supplemented to non-supplemented media PMID:8573145; unspecified, classical genetics PMID:8573145
- FOL3 (dihydrofolate synthase): null, classical genetics, adenine PMID:10799479; null, classical genetics PMID:11223131

Parent terms: is a auxotrophy
